# NONMMUG015075

Organism: Mus musculus
Source: miEAA, NPInter mature

microRNAs (85):
mmu-miR-16-5p, mmu-miR-296-5p, mmu-miR-3085-3p, mmu-miR-449b, mmu-miR-291a-3p, mmu-miR-6419, mmu-miR-449a-5p, mmu-miR-195a-5p, mmu-miR-208a-3p, mmu-miR-499-5p, mmu-miR-322-5p, mmu-miR-199b-5p, mmu-miR-302c-3p, mmu-miR-330-5p, mmu-miR-182-5p, mmu-miR-18a-5p, mmu-miR-206-3p, mmu-miR-7220-3p, mmu-miR-1193-3p, mmu-miR-328-3p, mmu-miR-370-3p, mmu-miR-670-3p, mmu-miR-376c-3p, mmu-miR-31-5p, mmu-miR-33-5p,
mmu-miR-6413, mmu-miR-219a-5p, mmu-miR-6240, mmu-miR-194-5p, mmu-miR-1251-5p, mmu-miR-1192, mmu-miR-320-3p, mmu-miR-3064-5p, mmu-miR-149-5p, mmu-miR-6369, mmu-miR-6395, mmu-miR-497a-5p, mmu-miR-96-5p, mmu-miR-503-5p, mmu-miR-299a-5p, mmu-miR-6386, mmu-miR-384-3p, mmu-miR-302d-3p, mmu-miR-216a-5p, mmu-miR-5124b, mmu-miR-3473a, mmu-miR-34c-5p, mmu-miR-682, mmu-miR-6361, mmu-miR-24-3p,
mmu-miR-22-3p, mmu-miR-6339, mmu-miR-6921-5p, mmu-miR-409-3p, mmu-miR-107-3p, mmu-miR-15b-5p, mmu-miR-15a-5p, mmu-miR-6410, mmu-miR-876-5p, mmu-miR-143-3p, mmu-miR-882, mmu-miR-668-3p, mmu-miR-342-3p, mmu-miR-6349, mmu-miR-326-3p, mmu-miR-154-5p, mmu-miR-6382, mmu-miR-135a-5p, mmu-miR-299b-3p, mmu-miR-185-5p, mmu-miR-449c-5p, mmu-miR-6342, mmu-miR-6370, mmu-miR-103-3p, mmu-miR-135b-5p,
mmu-miR-199a-5p, mmu-miR-532-5p, mmu-miR-361-5p, mmu-miR-615-3p, mmu-miR-1907, mmu-miR-1a-3p, mmu-miR-34b-5p, mmu-miR-6353, mmu-miR-665-3p, mmu-miR-423-3p
